PD181239
Homo sapiens, Probes & Drugs

Targets (16):
- GABRA1 (gamma-aminobutyric acid type A receptor subunit alpha1): biochemical pActivity 5.49
- GABRA2 (gamma-aminobutyric acid type A receptor subunit alpha2): biochemical pActivity 5.49
- GABRA3 (gamma-aminobutyric acid type A receptor subunit alpha3): biochemical pActivity 5.49
- GABRA4 (gamma-aminobutyric acid type A receptor subunit alpha4): biochemical pActivity 5.49
- GABRA5 (gamma-aminobutyric acid type A receptor subunit alpha5): biochemical pActivity 5.49
- GABRA6 (gamma-aminobutyric acid type A receptor subunit alpha6): biochemical pActivity 5.49
- GABRB1 (gamma-aminobutyric acid type A receptor subunit beta1): biochemical pActivity 5.49
- GABRB2 (gamma-aminobutyric acid type A receptor subunit beta2): biochemical pActivity 5.49
- GABRB3 (gamma-aminobutyric acid type A receptor subunit beta3): biochemical pActivity 5.49
- GABRD (gamma-aminobutyric acid type A receptor subunit delta): biochemical pActivity 5.49
- GABRE (gamma-aminobutyric acid type A receptor subunit epsilon): biochemical pActivity 5.49
- GABRG1 (gamma-aminobutyric acid type A receptor subunit gamma1): biochemical pActivity 5.49
- GABRG2 (gamma-aminobutyric acid type A receptor subunit gamma2): biochemical pActivity 5.49
- GABRG3 (gamma-aminobutyric acid type A receptor subunit gamma3): biochemical pActivity 5.49
- GABRP (gamma-aminobutyric acid type A receptor subunit pi): biochemical pActivity 5.49
- GABRQ (gamma-aminobutyric acid type A receptor subunit theta): biochemical pActivity 5.49
